Gene set: Microglia in Cerebrum
Species: Homo sapiens
Database: Enrichr library Descartes Cell Types and Tissue 2021
Set type: marker genes of a cell type
Resource: https://descartes.brotmanbaty.org/bbi/human-gene-expression-during-development/

Genes (464):
ABCC13, ACP3, ACSM5, ACY3, ADA2, ADAM28, ADAP2, ADORA3, ADPGK, ADRB2, AGAP14P, AIF1, ALDH3B1, ALOX15B, ALPK1, AMPD3, AOAH, AOAH-IT1, AP1B1, APBB1IP, APOBR, APOC1, APOC1P1, APOC4, ARHGAP12,
ARHGAP15, ARHGAP24, ARHGAP30, ARHGAP9, ARL11, ARL5C, ARRB2, ARRDC5, ASTL, ATG7, ATP8B4, B3GNT5, B4GALT1, BATF, BATF3, BCL2A1, BHLHE41, BIN1, BLNK, BLVRB, BNC2, C12orf75, C19orf38, C1QA, C1QC,
C2, C5AR1, C5AR2, CACNA2D4, CALCB, CAPG, CARD11, CARD14, CARD9, CASP1, CASP5, CCDC200, CCDC88B, CCL3L1, CCL4, CCR1, CCR3, CD163, CD180, CD28, CD300LF, CD33, CD37, CD4, CD48,
CD5L, CD68, CD74, CD83, CD86, CDKN2A, CDKN2B-AS1, CEACAM21, CEBPA, CH25H, CHEK2, CHI3L1, CHIT1, CLEC17A, CLEC19A, CLEC7A, CLEC9A, COL6A4P2, COL8A2, CORO1A, CPVL, CREG1, CRYBB1, CSF1, CSF1R,
CSF2RA, CSF2RB, CSF3R, CTSB, CTSC, CTSS, CX3CR1, CXCL16, CYBB, CYFIP1, CYSLTR1, CYTH4, CYTIP, DDC8, DDX43, DENND1C, DENND2D, DHRS9, DIAPH2, DLEU7-AS1, DOCK2, DOCK4, DOCK8, DOCK8-AS1, DPRXP4,
DUSP29, DUSP8P5, EBI3, EDNRB-AS1, EGR2, EGR3, ELL2, ENTPD1, ERMAP, ERP27, EVI2B, EXPH5, FAM238A, FCAR, FCGBP, FCGR1A, FCGR1BP, FCGR1CP, FCGR2C, FCGR3A, FGD2, FGF20, FGL1, FMN1, FMNL1,
FOLR2, GAB3, GAL3ST4, GALNT6, GAPT, GBGT1, GBP2, GCLC, GCNT2, GDPD4, GGTA1P, GLDN, GLIPR1, GNB4, GNG7, GPBAR1, GPN3, GPNMB, GPR132, GPR183, GPR34, GPR65, GPR84, GPRC5D, GSN-AS1,
GTSF1, GYPC, H2BC18, H2BC4, H4C5, HAMP, HAVCR1, HAVCR2, HCLS1, HFE, HGF, HK2, HK3, HLA-DMB, HLA-DRB5, HMGA1P4, HMGB1P21, HMOX1, HPGDS, HRH1, HSPA6, IFI30, IGFLR1, IGSF10, IL10,
IL12RB1, IL13RA1, IL17RA, IL18, IL1A, IL1B, IL1RN, IL7R, IPCEF1, IRF4, IRF5, IRF8, ITGAD, ITGAL, ITGAM, ITGAX, ITGB2, ITGB2-AS1, KCNJ5-AS1, KCNK13, KIR3DX1, LAIR1, LAT2, LGALS3, LGMN,
LILRA1, LILRA2, LILRA4, LILRA6, LILRB1, LILRB2, LILRB3, LILRB4, LILRB5, LINC-PINT, LINC00278, LINC00539, LINC00649, LINC00671, LINC00996, LINC02913, LPCAT2, LPIN2, LRMDA, LRRC18, LRRC25, LRRC39, LRRK1, LY75, LY86,
LY86-AS1, LY96, LYVE1, LYZ, MAF, MANBA, MAST3, MEFV, MEP1A, MEPE, MERTK, MGAT4A, MILR1, MIR6080, MIR646HG, MKNK1, MKNK1-AS1, MNDA, MORC1, MPEG1, MR1, MRC1, MRPL42P6, MS4A14, MS4A4A,
MS4A6A, MS4A7, MTAPP2, MYO1A, MYO1F, MYO1G, MYO7A, MYOZ2, NAIP, NCF1, NCF2, NCF4, NFAM1, NFATC2, NFKBID, NINJ1, NLRC4, NPL, NPM1P10, OAS1, OSBPL11, OSCAR, OSM, OTULINL, P2RX4,
P2RY12, P2RY13, P2RY6, P2RY8, P3H2, PARVG, PCED1B-AS1, PCK2, PDCD1, PDCD1LG2, PDK4, PIK3AP1, PIK3R5, PLA2G7, PLCG2, PLD1, PLD4, PLVAP, PNPT1P1, POM121B, POPDC1, POPDC1-AS1, PPARG, PPP1R2P4, PPT1,
PRAM1, PRRG4, PTER, PTPN22, RAB20, RAB39A, RAB42, RAP1A, RASGRP4, RBM47, RCN3, RGL3, RGS1, RIN3, RN7SL138P, RN7SL172P, RN7SL297P, RN7SL368P, RN7SL834P, RNASE6, RNF149, RNPS1P1, RNU2-63P, RNU4-62P, RNU5E-1,
RNU7-181P, RNU7-29P, RPA4, RPS10-NUDT3, RPS23P6, RPS6KA1, RTTN, RUNX2, RYR1, S100A1, S100A8, S100A9, S100Z, SAMSN1, SASH3, SCIN, SELPLG, SERPINA1, SERPINC1, SERPINF1, SFMBT2, SHISAL2A, SIGLEC10, SIGLEC11, SIGLEC14,
SIGLEC16, SIGLEC5, SIGLEC8, SIRPB1, SLC11A1, SLC15A3, SLC17A9, SLC25A24P1, SLC28A1, SLC29A3, SLC2A5, SLC37A2, SLC38A4, SLC47A1, SLC7A7, SLC9A9-AS1, SLFN11, SLFN13, SMAP2, SMC1B, SMIM35, SNORA19, SNORD11, SNORD89, SNOU13,
SNRPD2P1, SNX29, SOCS6, SOWAHD, SP140, SPATC1, SPI1, SPNS3, SPP1, SPTLC3, ST13P15, ST14, STEAP1B, STYXL2, SUCNR1, SULT1C2, SYNDIG1, SYT6, TAGAP, TASL, TBC1D12, TFCP2L1, TFEC, TIPE2, TLR1,
TLR2, TLR3, TLR4, TLR5, TLR7, TMC8, TMCO4, TMEM106A, TMEM144, TMEM156, TMEM273, TMEM52B, TMEM86A, TMIGD2, TNFRSF11A, TNFSF13, TNFSF18, TNFSF8, TRAF3IP3, TREM1, TREM2, TRIM22, TRIM34, TRIM50, TRPM2,
TYMP, TYROBP, U3, UAP1L1, UNC93B1, VAV1, VSIG4, WDFY4, WFDC8, Y RNA, ZC3H12D, ZMYND15, ZNF710, ZNF812P
